Organism: Drosophila melanogaster
Source: FlyEnrichr library GO Biological Process GeneRIF Predicted zscore
Set type: genes predicted for the term from their co-expression with genes already linked to it

Genes (101):
18w, ab, Ada2a, Antp, ara, beta-Spec, bowl, brk, Cad96Ca, Cad99C, ci, Cirl, crb, Dad, dally, Delta, Dlish, Dll, Doc2, drl, ds, ec, EcR, ed, Egfr,
emc, en, Eph, esn, exd, eyg, Fas3, fj, fng, fra, ft, fw, fz, fz2, gbb, Gli, grh, grn, hbs, heph, hh, hid, hth, ihog, Inx2,
Inx3, jing, kkv, kn, knk, kug, mew, mirr, mth, mthl5, N, nkd, noc, Nrg, Nrx-IV, ogre, pk, PlexB, Psi, ptc, Ptp10D, pyd, qsm, rn, robo1,
robo2, rols, salm, salr, sano, sas, sd, sdk, Sema2b, Ser, shf, shg, sinu, Src42A, tara, TBPH, tkv, Toll-7, Tollo, trn, tsh, uif, vari, wg, Wnt5,
zip

Gene set: tendon development (GO:0035989)
